# Decreased Cardiac Muscle Contractility MP:0005140

Organism: Mus musculus
Source: Enrichr library MGI Mammalian Phenotype Level 4 2024
Set type: genes associated with a phenotype
Resource: http://www.informatics.jax.org/

Genes (137):
- Aplnr (apelin receptor)
- Cnot3 (CCR4-NOT transcription complex, subunit 3)
- Cmtm3 (CKLF-like MARVEL transmembrane domain containing 3)
- Med30 (mediator complex subunit 30)
- Efna1 (ephrin A1)
- Rreb1 (ras responsive element binding protein 1)
- Mdc1 (mediator of DNA damage checkpoint 1)
- Trpm2 (transient receptor potential cation channel, subfamily M, member 2)
- Ivns1abp (influenza virus NS1A binding protein)
- Lims2 (LIM and senescent cell antigen like domains 2)
- Lztr1 (leucine-zipper-like transcriptional regulator, 1)
- THUMPD3-AS1
- Shc1 (src homology 2 domain-containing transforming protein C1)
- Mef2c (myocyte enhancer factor 2C)
- Ryr2 (ryanodine receptor 2, cardiac)
- Wsb2 (WD repeat and SOCS box-containing 2)
- Myh6 (myosin, heavy polypeptide 6, cardiac muscle, alpha)
- Des (desmin)
- Tns3 (tensin 3)
- Rbpj (recombination signal binding protein for immunoglobulin kappa J region)
- Plce1 (phospholipase C, epsilon 1)
- Ncam2 (neural cell adhesion molecule 2)
- Ppp1r13l (protein phosphatase 1, regulatory subunit 13 like)
- Csrp3 (cysteine and glycine-rich protein 3)
- Raf1 (Raf1 proto-oncogene, serine/threonine kinase)
- Ddr2 (discoidin domain receptor family, member 2)
- Vcl (vinculin)
- Hopx (HOP homeobox)
- Myh10 (myosin, heavy polypeptide 10, non-muscle)
- Lepr (leptin receptor)
- Aifm1 (apoptosis-inducing factor, mitochondrion-associated 1)
- Atp1a2 (ATPase, Na+/K+ transporting, alpha 2 polypeptide)
- Hrc (histidine rich calcium binding protein)
- Ctsl (cathepsin L)
- BIRC8
- Fgf2 (fibroblast growth factor 2)
- Hcn4 (hyperpolarization-activated, cyclic nucleotide-gated K+ 4)
- Lep (leptin)
- Myzap (myocardial zonula adherens protein)
- Nos3 (nitric oxide synthase 3, endothelial cell)
- Mapk8 (mitogen-activated protein kinase 8)
- Atp1a1 (ATPase, Na+/K+ transporting, alpha 1 polypeptide)
- Lmna (lamin A)
- Mrps12 (mitochondrial ribosomal protein S12)
- Lmod2 (leiomodin 2 (cardiac))
- Sectm1b (secreted and transmembrane 1B)
- Atp2a2 (ATPase, Ca++ transporting, cardiac muscle, slow twitch 2)
- Timp3 (tissue inhibitor of metalloproteinase 3)
- Strip2 (striatin interacting protein 2)
- Spp1 (secreted phosphoprotein 1)
- Xirp1 (xin actin-binding repeat containing 1)
- Apln (apelin)
- Glrx3 (glutaredoxin 3)
- Lmod3 (leiomodin 3 (fetal))
- Nos1ap (nitric oxide synthase 1 (neuronal) adaptor protein)
- Dmd (dystrophin, muscular dystrophy)
- Adra1b (adrenergic receptor, alpha 1b)
- Sgcd (sarcoglycan, delta (dystrophin-associated glycoprotein))
- Arsb (arylsulfatase B)
- Mylk3 (myosin light chain kinase 3)
- Mmp9 (matrix metallopeptidase 9)
- Nexn (nexilin)
- Ctnna3 (catenin alpha 3)
- Ergic3 (ERGIC and golgi 3)
- Gjc1 (gap junction protein, gamma 1)
- Rangrf (RAN guanine nucleotide release factor)
- Perm1 (PPARGC1 and ESRR induced regulator, muscle 1)
- Sh3tc1 (SH3 domain and tetratricopeptide repeats 1)
- Zfp280d (zinc finger protein 280D)
- Tnnt2 (troponin T2, cardiac)
- Prkag2 (protein kinase, AMP-activated, gamma 2 non-catalytic subunit)
- Ldb3 (LIM domain binding 3)
- Fbxw5 (F-box and WD-40 domain protein 5)
- Smad7 (SMAD family member 7)
- Nxn (nucleoredoxin)
- Mapk14 (mitogen-activated protein kinase 14)
- Lemd2 (LEM domain containing 2)
- Fbxo10 (F-box protein 10)
- Hprt1 (hypoxanthine phosphoribosyltransferase 1)
- Mir22 (microRNA 22)
- Sod1 (superoxide dismutase 1, soluble)
- Aldh2 (aldehyde dehydrogenase 2, mitochondrial)
- Mapk1 (mitogen-activated protein kinase 1)
- Srsf5 (serine and arginine-rich splicing factor 5)
- Ndrg4 (N-myc downstream regulated gene 4)
- Cdk5rap1 (CDK5 regulatory subunit associated protein 1)
- Mlip (muscular LMNA-interacting protein)
- Cav1 (caveolin 1, caveolae protein)
- Mybpc3 (myosin binding protein C, cardiac)
- Slc6a4 (solute carrier family 6 (neurotransmitter transporter, serotonin), member 4)
- Nrg1 (neuregulin 1)
- Ate1 (arginyltransferase 1)
- Pkn1 (protein kinase N1)
- Srl (sarcalumenin)
- Hand2 (heart and neural crest derivatives expressed 2)
- S100a1 (S100 calcium binding protein A1)
- Mrgprd (MAS-related GPR, member D)
- Lamp2 (lysosomal-associated membrane protein 2)
- Asxl3 (ASXL transcriptional regulator 3)
- Rbm20 (RNA binding motif protein 20)
- Itgb3 (integrin beta 3)
- Ace2 (angiotensin converting enzyme 2)
- Cacna1c (calcium channel, voltage-dependent, L type, alpha 1C subunit)
- Hbegf (heparin-binding EGF-like growth factor)
- Nedd4l (neural precursor cell expressed, developmentally down-regulated gene 4-like)
- Scn5a (sodium channel, voltage-gated, type V, alpha)
- Alpk3 (alpha-kinase 3)
- Il6 (interleukin 6)
- Lrrc10 (leucine rich repeat containing 10)
- Dusp14 (dual specificity phosphatase 14)
- Gas2l3 (growth arrest-specific 2 like 3)
- Plin5 (perilipin 5)
- Ank2 (ankyrin 2, brain)
- Ckm (creatine kinase, muscle)
- Tmprss2 (transmembrane protease, serine 2)
- Bcar1 (breast cancer anti-estrogen resistance 1)
- Ngf (nerve growth factor)
- Nos1 (nitric oxide synthase 1, neuronal)
- Ttn (titin)
- Dsg2 (desmoglein 2)
- Ep300 (E1A binding protein p300)
- Corin (corin, serine peptidase)
- Vegfa (vascular endothelial growth factor A)
- Myoz2 (myozenin 2)
- Wars1 (tryptophanyl-tRNA synthetase1)
- Cacna2d1 (calcium channel, voltage-dependent, alpha2/delta subunit 1)
- Tph1 (tryptophan hydroxylase 1)
- Mir208a (microRNA 208a)
- Uvrag (UV radiation resistance associated gene)
- A1cf (APOBEC1 complementation factor)
- Slc6a6 (solute carrier family 6 (neurotransmitter transporter, taurine), member 6)
- Hey2 (hairy/enhancer-of-split related with YRPW motif 2)
- Gja1 (gap junction protein, alpha 1)
- Acot12 (acyl-CoA thioesterase 12)
- Clu (clusterin)
- Rbpms (RNA binding protein gene with multiple splicing)
- Ptpn11 (protein tyrosine phosphatase, non-receptor type 11)
